genital mucosa
Homo sapiens, Harmonizome dataset TISSUES Text-mining Tissue Protein Expression Evidence Scores

Set type: tissue
Association: protein-tissue associations from automated text-mining of biomedical literature
Measurement: association by text-mining

Genes (70):
CCR5, CD4, CD79A, ATAD2, SLPI, EZR, TLR3, DSG3, CD209, LTF, MADCAM1, TLR9, TLR1, CXCL9, COL17A1, VPS11, COL7A1, CXCR3, DSG1, NECTIN1, CCL3, TRIM5, PPL, NELFCD, TLR2,
ESCO2, ARHGEF7, MSRA, TLR4, DHCR7, MEPE, RER1, LAG3, ITGAL, BST2, CCL20, LAD1, CAMP, CD69, IL12B, PPEF1, DMBT1, NT5C, CXCL10, TLR7, HLA-B, TNFRSF14, TLR6, EVPL, PDXK,
TNF, ERVW-1, CCL7, LY75, LORICRIN, TLR8, HLA-E, FOXP3, FCGR2B, CD8B, BPI, IL10, ALLC, ADSL, IL1R1, CTSA, RIGI, CD86, IL1B, ICAM2
